Organism: Homo sapiens
Source: ENCORI (starBase), predicted sites supported by Argonaute CLIP-seq

Targets (1193):
AAK1, ABCA1, ABCA2, ABCB6, ABCC1, ABHD2, ABHD5, ABI2, ABL2, ABLIM1, AC002310.4, AC003002.3, AC003006.1, AC005020.2, AC005324.3, AC005520.1, AC006030.1, AC006064.6, AC010522.1, AC010547.4, AC013477.1, AC015813.2, AC017083.3, AC022384.1, AC026786.1,
AC048338.1, AC068946.2, AC069257.3, AC073508.2, AC108488.2, ACAD9, ACER2, ACSL4, ACTB, ACVR1B, ADAM10, ADARB1, ADNP2, AFF4, AFP, AGO3, AHCYL2, AKAP1, AL031708.1, AL445685.3, AL451062.2, ALB, ALDH2, ALPK3, AMBRA1,
AMOTL2, ANKFY1, ANKRD11, ANO6, ANXA5, AP3M2, AP3S1, AP5S1, APC, API5, APLN, APLP2, APOLD1, AR, AREL1, ARFGAP3, ARFGEF3, ARHGAP17, ARHGAP4, ARHGEF12, ARHGEF3, ARID1A, ARID3B, ARID5B, ARK2N,
ARL10, ARL4D, ARL5B, ARMCX3, ARPP21, ARRDC3, ARRDC4, ASAP1, ASB13, ASH1L, ASIC1, ATAD2, ATAD2B, ATF3, ATG13, ATG16L1, ATM, ATP1A2, ATP1B3, ATP2A2, ATP2B2, ATP6V1G1, ATP6V1H, ATXN1L, B3GLCT,
B4GALT4, BAIAP2, BAIAP2L1, BBX, BCAT1, BCL2L13, BCL2L2, BCL9, BEND4, BICD1, BLM, BLOC1S3, BMAL2, BMPR2, BRD3, BRD8, BRK1, BRPF3, BTG2, BTN2A1, BTNL9, C1orf21, C1orf216, C2CD2, C5orf24,
C6orf132, C8orf33, C9orf72, CAB39, CACUL1, CADM3, CALCRL, CALM1, CAMK4, CAMSAP2, CAND1, CARNMT1, CASC3, CBFB, CBL, CBX5, CCDC117, CCDC186, CCDC32, CCDC50, CCDC80, CCDC93, CCN1, CCND2, CCNJ,
CCNJL, CCNT2, CCP110, CCT2, CCT3, CD2AP, CD2BP2, CD46, CD47, CD55, CDC14A, CDC14B, CDC42EP4, CDC50A, CDC7, CDC73, CDCA5, CDCA7, CDCA8, CDH1, CDH2, CDK12, CDK5R1, CDK6, CDK9,
CDKN2B, CDS1, CDV3, CDYL2, CELF1, CELF2, CEMIP, CEMIP2, CENPF, CEP120, CEP57, CEP76, CEP95, CERT1, CHD2, CHD3, CHD4, CHP1, CHRD, CHST3, CKAP5, CKMT1B, CLCF1, CLEC14A, CLIC4,
CLIP1, CLUH, CMAS, CMKLR1, CMTM6, CMTR1, CNIH4, CNOT6L, COBLL1, COL12A1, COL3A1, COL5A2, COPS4, COPS8, CORO1C, COXFA4, CPSF6, CPT1A, CRAMP1, CRAT, CREB3L2, CREB5, CREBL2, CREBZF, CSGALNACT1,
CSGALNACT2, CSNK1A1, CSNK2A1, CSRP1, CSTF2T, CTC1, CTNNBIP1, CTNND2, CTPS1, CTSB, CUX1, CWC22, CYB561D1, CYB5R3, CYCS, DAAM1, DAG1, DBNDD1, DCAF7, DCBLD2, DCP2, DCTN1, DCTN2, DCTN5, DCUN1D3,
DDI2, DDX11, DDX3X, DDX42, DDX47, DDX5, DDX51, DDX6, DENND11, DGKE, DHCR24, DHDDS, DICER1, DKK3, DLG1, DLG2, DMXL1, DMXL2, DNA2, DNAJA1, DNAJC6, DNMT1, DOCK3, DOCK4, DOCK5,
DONSON, DPY19L3, DSE, DSP, DST, DUSP3, DYM, DYNC1H1, DYNLRB1, DYNLT2B, DYNLT3, DYRK2, DZIP1L, DZIP3, EDEM3, EDN1, EFCAB14, EFNA3, EGR2, EIF1AD, EIF1AX, EIF2A, EIF2AK2, EIF2B1, EIF3A,
EIF4B, EIF4EBP2, EIF4G1, EIF5, ELAVL2, ELF3, ELK4, ELL, ELN, EML4, EMP2, ENGASE, ENPP2, ENPP5, EPB41L5, EPDR1, EPG5, EPHB4, ERBIN, ERF, ERI1, ERLIN1, ERO1A, ESR1, ETF1,
ETS1, ETV1, EVC, EXOC5, EXOSC2, F11R, FAM120A, FAM135A, FAM169A, FAM193B, FAM199X, FAM20B, FAM47E-STBD1, FAM53B, FANCF, FAT1, FBN2, FBXO22, FBXO32, FBXW7, FDFT1, FGFBP3, FIGN, FLII, FLNA,
FN1, FNIP2, FNTA, FOSL2, FOXC1, FOXN3, FRAT2, FREM2, FSTL1, FURIN, FUT1, FUT4, FYCO1, FZD3, FZD4, G3BP1, G3BP2, GALNT1, GANAB, GART, GATA2, GBF1, GCC2, GCN1, GCNT2,
GDI1, GDI2, GHITM, GJA1, GJB1, GJC1, GM2A, GMCL1, GMEB1, GMFB, GNB4, GOLGB1, GPAM, GPD2, GPR158, GPR27, GPT2, GRAMD4, GRHL2, GRIA1, GRIA2, GTF2A1, GTF3C4, GTPBP4, GTSE1,
GUCD1, GXYLT1, HAT1, HCFC2, HDGFL3, HDLBP, HERC1, HEXIM1, HEY2, HHIP, HIVEP2, HNF4A, HNRNPA1, HNRNPAB, HNRNPC, HNRNPDL, HNRNPK, HNRNPU, HNRNPUL1, HP1BP3, HS2ST1, HSP90AA1, HSPA12A, HSPA13, HSPA4,
HSPD1, HSPH1, HYOU1, HYPK, ID3, IFFO1, IGF1R, IGF2BP1, IGF2R, IGSF3, IKBIP, IKZF2, IKZF4, IL18BP, IL1R1, IL6R, IL6ST, INSR, INTS4, INTS6, IQGAP1, IST1, ITGA4, ITGA5, ITGAV,
ITGB1, ITGB8, ITM2C, ITPKB, ITPR1, ITPRID2, ITPRIP, ITPRIPL2, IVD, JARID2, JMJD1C, KAT14, KAT6A, KCNA4, KCNE4, KDM2B, KDM3B, KDM4A, KIAA0513, KICS2, KIDINS220, KIF20B, KIF3B, KIRREL1, KLF3,
KLF6, KLF7, KMT2A, KMT2C, KMT2D, KMT5B, KNOP1, KNSTRN, KPNA1, KPNA6, KRT18, LAMC1, LAMTOR4, LARP1, LAS1L, LCLAT1, LCOR, LONP1, LONRF2, LPCAT1, LPCAT3, LPGAT1, LRATD2, LRP4, LRP6,
LRRC58, LSM8, LTA4H, LUC7L2, MACF1, MAML1, MAP3K2, MAP3K9, MAP4, MAP4K4, MAPK1, MAPK1IP1L, MAPRE1, MAPRE2, MARCHF5, MARCHF6, MARCHF7, MARCKS, MARVELD1, MAT2A, MAT2B, MATR3, MAX, MBOAT2, MBP,
MCCC1, MCM7, MCRIP1, MCRIP2, MDN1, MED1, MED13, MED14, MED24, MED29, MEF2D, METTL15, MGA, MGAT4A, MGAT5, MGLL, MIGA2, MINDY2, MINK1, MKI67, MKLN1, MLXIP, MPDZ, MPHOSPH8, MPZL1,
MRFAP1, MROH7-TTC4, MRPL1, MRPL30, MRPL42, MRPS11, MRPS25, MRS2, MSANTD4, MSH2, MSH6, MSI1, MSI2, MSRB3, MTCL2, MTF2, MTHFD2, MTMR4, MTPN, MTR, MTUS1, MXI1, MYCBP2, MYLK, MYO18A,
MYO5A, N4BP2, NABP2, NACC1, NALF2, NARS1, NAV1, NBEAL1, NCAPD2, NCAPD3, NCOA1, NCOA2, NCR3LG1, NDC1, NDFIP2, NDRG4, NDST1, NDUFS2, NEK9, NEXN, NF2, NFAT5, NFE2L1, NFIA, NFIB,
NFKBIB, NIF3L1, NKTR, NMNAT2, NMT1, NNT, NOTCH2, NOVA2, NPHP3, NPHP3-ACAD11, NR1D2, NR3C1, NR3C2, NRAS, NRCAM, NRP2, NSD2, NSUN3, NT5C2, NT5DC3, NUDT16, NUP153, NUP205, NUP210, NUP50,
NUS1, OAF, OLFML2A, ONECUT1, ONECUT2, OPN3, OSTC, OTUD1, OTUD4, OTUD7B, OTULIN, OXSR1, P4HA2, PADI2, PAF1, PAFAH1B2, PANK2, PANX1, PAQR8, PARD6B, PAX5, PBRM1, PBX1, PCDH1, PCMTD2,
PCNT, PDCD7, PDE3B, PDE4DIP, PDGFRA, PDP1, PDPK1, PDS5B, PDXK, PDXP, PEDS1-UBE2V1, PGM2L1, PHAX, PHF20, PHF3, PHLDA1, PHYKPL, PI15, PI4KB, PIK3C2B, PIKFYVE, PIP5K1C, PKD2, PKIA, PKN2,
PKP4, PLAGL2, PLCG1, PLCL2, PLCXD3, PLD5P1, PLEC, PLEKHB2, PLRG1, PLXNA2, PLXNC1, PM20D2, PNISR, PNPLA8, PODXL, POFUT1, POGK, POLE, POLR1B, POLR2B, POLR3E, POLR3GL, POLR3H, POM121, POM121C,
POMGNT1, POMT2, POU2AF1, PPCS, PPIL2, PPM1A, PPM1G, PPP1R12B, PPP1R13B, PPP1R14C, PPP1R3C, PPP2R1B, PPP2R2A, PPP2R2D, PPP3R1, PPP4R1, PPP4R3B, PPT1, PRDM15, PREX2, PRKAG1, PRKAR1A, PRKCG, PRKDC, PRLR,
PRMT5, PROSER1, PROX1, PRPF38B, PRR11, PRRC2C, PRXL2A, PSD3, PSKH1, PSMA5, PSMC5, PSMD1, PSMD11, PSMD13, PSMD2, PSME3, PSME4, PTBP3, PTEN, PTGR3, PTP4A2, PTPN21, PTPRE, PTPRM, PUM1,
PWWP3A, PYGL, QARS1, QKI, QSER1, QTMAN, RAB11A, RAB11FIP1, RAB12, RAB18, RAB2A, RAB30, RAB3B, RAB3C, RAB3IP, RAB9A, RABEP1, RAD21, RAI14, RALGAPB, RAN, RANBP3, RAP1A, RAP1B, RAP2B,
RAP2C, RARS1, RASSF3, RBM17, RBM26, RBMX, RCHY1, RCOR1, RDH11, RDX, REPIN1, RERE, RETREG3, REV3L, RFLNB, RFX4, RGS16, RHOU, RICTOR, RIF1, RIMOC1, RIN2, RIOK3, RIPOR1, RLIM,
RNASEH1, RNF144B, RNF149, RNF157, RNF169, RNF213, RNF26, ROCK1, ROCK2, RPL32, RPLP0, RPS6KA3, RPS6KA4, RPUSD2, RPUSD4, RRAGC, RRAS2, RREB1, RRM1, RSBN1, RSF1, RSL24D1, RTF1, RUBCN, RWDD1,
RYBP, RYR2, SACS, SALL1, SAR1B, SART3, SAT1, SCAMP3, SCAP, SCARB2, SCD, SCN1B, SCN2A, SCN8A, SDAD1, SEC24A, SEMA4C, SEMA4D, SEPTIN10, SEPTIN2, SEPTIN7, SERF2, SERPING1, SERTAD4, SETBP1,
SETD4, SETD5, SF1, SF3B2, SFPQ, SFXN1, SGIP1, SGMS1, SGPL1, SGPP1, SH2B1, SH3PXD2A, SH3PXD2B, SHCBP1, SHPRH, SHTN1, SIGMAR1, SIK1, SIRPA, SLC12A2, SLC16A2, SLC16A9, SLC20A1, SLC24A3, SLC25A26,
SLC25A36, SLC35D4, SLC38A7, SLC39A6, SLC46A1, SLC4A10, SLC4A7, SLC5A3, SLC7A2, SLC7A8, SLC9A2, SLCO1A2, SLF2, SLITRK5, SLK, SMAD2, SMAD3, SMARCC2, SMARCD1, SMARCE1, SMCHD1, SMG1, SMIM13, SMOC1, SNPH,
SNRNP70, SNX13, SNX14, SNX27, SOD2, SP4, SPATS2, SPEN, SPOPL, SPTAN1, SRD5A1, SREBF2, SRL, SRPK2, SRSF1, SSH1, SSH2, SSR1, ST6GAL1, ST6GALNAC3, ST8SIA3, STAG2, STAT5B, STBD1, STRADB,
STRAP, STRIP2, STRN, STX12, STX6, SUDS3, SULF1, SUMO2, SUSD6, SVEP1, SYNCRIP, SYNGR2, SYNJ2, SYNPR, SYT17, SZRD1, TACC1, TAFAZZIN, TATDN2, TBC1D12, TBC1D32, TBC1D9, TBCK, TCAF1, TCFL5,
TEAD2, TENM1, TENT4A, TENT5C, TFRC, TGFBI, TGFBR2, TGS1, THADA, THBD, THBS1, THRB, THSD4, THUMPD3, TIMM17A, TIMM23, TIMP3, TIPRL, TLE4, TLN1, TM7SF2, TM9SF4, TMEFF2, TMEM127, TMEM128,
TMEM132B, TMEM135, TMEM164, TMEM170B, TMEM18, TMEM184B, TMEM242, TMEM47, TMOD2, TMOD3, TMPPE, TMTC1, TMTC2, TMTC3, TMX4, TNFAIP3, TNFRSF1B, TNPO1, TNRC6A, TNRC6C, TOMM20, TOP3B, TPM1, TPM3, TPR,
TPT1, TPX2, TRAM1, TRAPPC10, TRIM2, TRIM32, TRIM37, TRIM44, TRIOBP, TRNP1, TSC1, TSC2, TSC22D1, TSPAN5, TTC4, TTLL1, TTN, TTPAL, TUBB6, TUFT1, TXNDC12, UACA, UBAC2, UBE2D2, UBE2D3,
UBE2I, UBE2K, UBE2V1, UBLCP1, UBP1, UBR1, UBR4, UBXN4, ULK3, UNC13A, UNG, URI1, USP22, USP24, USP36, USP37, USP42, USP9X, VAPB, VCP, VCPIP1, VEZF1, VKORC1L1, VOPP1, VPS13A,
VPS13C, VPS13D, VPS28, VPS33A, VPS41, VWF, WAPL, WBP11, WDR62, WNK1, WNT9A, XIAP, XPO1, XPO4, XPR1, YARS1, YES1, YIPF4, YTHDF2, YWHAG, YWHAH, Z83844.2, ZBTB10, ZBTB21, ZBTB38,
ZBTB44, ZBTB5, ZBTB7A, ZC3H6, ZCCHC14, ZCCHC24, ZDHHC16, ZDHHC7, ZFHX3, ZFP1, ZFP36L1, ZFP90, ZFYVE21, ZFYVE26, ZHX3, ZIK1, ZKSCAN1, ZMIZ1, ZMYND8, ZNF10, ZNF100, ZNF101, ZNF107, ZNF117, ZNF134,
ZNF138, ZNF146, ZNF148, ZNF160, ZNF17, ZNF177, ZNF180, ZNF182, ZNF184, ZNF19, ZNF195, ZNF205, ZNF207, ZNF208, ZNF211, ZNF226, ZNF227, ZNF23, ZNF24, ZNF254, ZNF266, ZNF273, ZNF286A, ZNF287, ZNF302,
ZNF304, ZNF317, ZNF33B, ZNF354B, ZNF365, ZNF37A, ZNF391, ZNF410, ZNF417, ZNF419, ZNF430, ZNF439, ZNF44, ZNF441, ZNF443, ZNF462, ZNF469, ZNF480, ZNF484, ZNF493, ZNF514, ZNF521, ZNF530, ZNF543, ZNF544,
ZNF548, ZNF549, ZNF550, ZNF551, ZNF559-ZNF177, ZNF570, ZNF585B, ZNF586, ZNF587, ZNF609, ZNF620, ZNF621, ZNF624, ZNF638, ZNF655, ZNF669, ZNF675, ZNF680, ZNF691, ZNF704, ZNF708, ZNF721, ZNF730, ZNF747, ZNF765,
ZNF776, ZNF778, ZNF791, ZNF799, ZNF808, ZNF813, ZNF814, ZNF823, ZNF827, ZNF83, ZNF84, ZNF91, ZNF92, ZNRF2, ZSCAN12, ZSWIM8, ZWINT, ZXDB

microRNA: hsa-miR-519e-5p
